Organism: Homo sapiens
Source: Harmonizome dataset GeneRIF Biological Term Annotations
Set type: biological term
Association: gene-biological term associations from literature-supported statements describing functions of genes
Measurement: association by literature curation

Genes (16):
- SMC1A (structural maintenance of chromosomes 1A)
- SREBF1 (sterol regulatory element binding transcription factor 1)
- SIRT7 (sirtuin 7)
- PARK7 (Parkinsonism associated deglycase)
- PTTG1 (PTTG1 regulator of sister chromatid separation, securin)
- PPP2CA (protein phosphatase 2 catalytic subunit alpha)
- SKP1 (S-phase kinase associated protein 1)
- HIF1A (hypoxia inducible factor 1 subunit alpha)
- NR1I3 (nuclear receptor subfamily 1 group I member 3)
- CYP2B6 (cytochrome P450 family 2 subfamily B member 6)
- AURKB (aurora kinase B)
- ITGB2 (integrin subunit beta 2)
- NFKBIA (NFKB inhibitor alpha)
- EIF2AK2 (eukaryotic translation initiation factor 2 alpha kinase 2)
- NUCLEOLIN (nucleolin multifunctional protein)
- FASN (fatty acid synthase)

Gene set: okadaic
